Organism: Homo sapiens
Source: Gene Ontology annotations
Aspect: molecular function
Evidence codes: IDA direct assay; IEA electronic annotation; NAS non-traceable author statement

Genes annotated directly (2):
- ATP8B1 (ATPase phospholipid transporting 8B1): enables, IEA
- ABCA4 (ATP binding cassette subfamily A member 4): enables, IDA PMID:24097981

Complexes and other annotated entities (5):
- ATP11B (ATPase phospholipid transporting 11B (putative)): enables, NAS PMID:31571211
- ATP8B1 (ATPase phospholipid transporting 8B1): enables, IEA
- ATP8B2 (ATPase phospholipid transporting 8B2)
- ATP8B4 (ATPase phospholipid transporting 8B4 (putative)): enables, NAS PMID:25315773
- ATP8B3 (ATPase phospholipid transporting 8B3): enables, NAS PMID:20961850

Further genes annotated to more specific terms (13):
ABCB1 ATP10D ATP10B ATP11A MFSD2A ATP11C ATP8A1 ATP8A2 CDC50A ATP10A ABCA3 ATP8B2 CDC50B

GO term: flippase activity
Catalysis of the movement of lipids from the exoplasmic to the cytosolic leaflet of a membrane, using energy from the hydrolysis of ATP.
Identifier: GO:0140327
Synonyms: flippase activity (exoplasmic to cytosolic leaflet)
Parent terms: is a ATPase-coupled intramembrane lipid carrier activity
Child terms with annotated genes: aminophospholipid flippase activity (7); glycerophospholipid flippase activity (12); N-retinylidene-phosphatidylethanolamine flippase activity (1); glycosylceramide flippase activity (3)
